aplasia/hypoplasia of the fibula
Homo sapiens, Harmonizome dataset HPO Gene-Disease Associations

Absence or underdevelopment of the fibula. (Human Phenotype Ontology, HP_0006492)

Link: http://compbio.charite.de/hpoweb/showterm?id=HP:0006492
Set type: phenotype
Association: gene-phenotype associations by mapping disease genes to disease phenotypes
Measurement: association by data aggregation

Genes (19):
FLNB, RBM8A, COL11A1, SMOC1, WNT7A, ZBTB16, GPC6, BMPR1B, GDF5, EIF4A3, LMBR1, DYNC2H1, ATR, FLNA, AMER1, IFT122, SHOX, SOX9, TBX15
